Organism: Homo sapiens
Source: miEAA, miRPathDB GO Biological process mature

microRNAs (2):
hsa-miR-125b-5p, hsa-miR-34a-5p

microRNA set: post-embryonic camera-type eye morphogenesis
